SFRP1 (Homo sapiens): relations recorded in curated interaction databases

SFRP1 interacts with FZD6 (IntAct/BioGRID/HPRD) [PMID 10347172]; MAPT (IntAct) [PMID 35063084]; MYC (BioGRID) [PMID 35013218]; MYCN (BioGRID) [PMID 35013218]; NHSL3 (BioGRID) [PMID 21988832]; PPP1CA (BioGRID) [PMID 17123353, 21382349]; PPP1CB (BioGRID) [PMID 17123353]; PPP1CC (BioGRID) [PMID 17123353, 21382349]; PTPN14 (IntAct) [PMID 22810586]; TMEM86B (IntAct/BioGRID) [PMID 32296183]; WNT1 (BioGRID/HPRD) [PMID 10347172, 10523516]; WNT2 (IntAct/BioGRID/HPRD) [PMID 10347172]; WNT4 (BioGRID/HPRD) [PMID 11287180].